# CDC26

Organism: Homo sapiens
Source: Harmonizome dataset Pathway Commons Protein-Protein Interactions
Set type: interacting protein
Association: protein-protein associations from low-throughput or high-throughput protein-protein interaction data
Measurement: association by data aggregation

cell division cycle 26. The protein encoded by this gene is highly similar to Saccharomyces cerevisiae Cdc26, a component of cell cycle anaphase-promoting complex (APC). APC is composed of a group of highly conserved proteins and functions as a cell cycle-regulated ubiquitin-protein ligase. APC thus is responsible for the cell cycle regulated proteolysis of various proteins. [provided by RefSeq, Jul 2008] (NCBI Entrez Gene Database, 246184)

Genes (411):
PSME1, MIS12, DDX24, MAX, ADAMTS20, AHNAK, CYBA, ZC3H7B, TNR, MYC, BUB1, SHANK2, NCOR1, LRP1B, H2AZ1, SACS, DUSP15, TMPRSS11A, ERP44, DYNC1LI1, IMMT, DHX58, RUNX1, C4A, RRP1B,
AHNAK2, FZD10, ARID4B, XKRX, PHF6, POP4, USP10, ANAPC13, FBXO5, UBC, ERBIN, TDG, DIRAS2, CEP170, NAV3, CDC27, RALGAPA1, IL16, MAGI1, DNAJA1, KNSTRN, DSN1, CDK5RAP2, AGK, YAF2,
PSMD14, RIMS2, UQCRFS1, LGALS7B, SETX, SUCLG2, UBA1, KCNG3, KMT2A, PLOD2, TRAP1, ANLN, FERMT3, TRRAP, PSMA5, CROCC, NPC1L1, RPS21, LIMS1, ZBTB18, TNFRSF18, NCOR2, CACNA1G, NFIL3, BUB3,
RAB11FIP5, TRABD2A, PCBP2, OBSCN, GFPT1, FANCM, RBFA, HCFC2, PSMB5, AJAP1, CNTN5, TRAK1, CFL1, SIPA1L3, CDC42EP1, ZNF740, CSMD2, NAIP, CDKN1B, ZNF703, MCF2L2, PSMA3, SPATA31H1, CPSF2, CEP55,
PALD1, NUDC, SOX2, NUDT5, PPA2, DPM1, MCM4, SPC25, NUP98, BRD10, SKP1, TRPM1, TUBB6, CTR9, RBM10, ANAPC5, POLG, ANAPC10, CCNB1, NUF2, PSMD6, SQOR, PLK1, PSMB4, BICRA,
ETV3, ST6GALNAC6, PRG4, FLNA, SNX19, MRTFA, PHF8, PSMC5, MRGBP, WIPF1, LUZP1, LBX2, PSMD4, SNRPD2, ZNF586, H2BC14, SUCLG1, MAP3K7, BAHCC1, ATP5PO, NPTX2, CFAP91, H3-3A, DIP2B, QPCTL,
RFX7, PSMC4, ABCA9, MYO18A, PSMA6, EHHADH, ZWINT, TUFM, ANAPC15, EP400, CAVIN3, PHF20, ANAPC11, GTF3C4, SEC11C, CALCOCO2, SMC6, DDX51, CENPV, LCN12, BPTF, SMYD4, CDH1, TPP1, HNRNPC,
ALPK3, PSMB10, FAM117B, RAD50, ZNF106, KANK2, KIAA0319, PADI2, INSM1, PTBP1, PMF1, CYP2U1, BCLAF1, NRDC, TUBA4A, GPR158, EPC1, FN1, UBA52, BUB1B, MRPL14, PSMC3, ANAPC16, PLEKHH1, CDV3,
H1-1, FASTKD1, HOXA10, DENND6B, SYNE1, USP36, DDX47, MED12L, SNRPF, CLSTN1, CTBP1, TUBG1, SLC25A10, RCN1, ANAPC4, TPH1, SHE, PSMD11, ARG1, PSMB2, PSME3, PSMC2, CDC16, ANAPC1, PSMD3,
PSMD2, ACACB, PREX2, CSF1, PDHA2, PKM, PSMB3, PRKAR1B, EXOSC1, ELFN1, NOMO2, XPNPEP3, PSMD13, RAG1, AGPAT1, SGO2, UBTF, TAF2, KLF10, DNAJB12, CHAF1B, CDC23, PSMA4, PLA2G4A, ARID5B,
CKAP4, SERPINH1, TENM2, CDKN1A, DENND3, PSMD5, NPR1, MAD2L1, ACTC1, PSMA1, FOSL2, MAD1L1, SPC24, ABRA, SBNO2, TBL2, PSMF1, TEX2, DACT1, MAP1A, FAF2, RUNX2, ADNP, ATP6V1D, ETV6,
ABCB1, KARS1, MUC3A, PFDN2, IGF2BP2, OPHN1, APC2, PSMC6, ABCA1, RPS16, MAGEB10, RPP30, RPL26L1, PSMB8, OTUD4, SMARCA5, FRMPD4, ANAPC2, PSMB6, PTTG1, MIB1, ASAH1, PSMA8, PML, DYNLRB1,
DNAH8, PSMD10, MATN4, SMTN, PGD, HOXB5, ZNF354B, PPIP5K2, ANAPC7, RPS27L, PSMD12, SAMD9L, UBE2C, RRM1, HIRA, TOR1AIP1, POLR3A, CNOT4, ACACA, KIF20B, TUBB3, MTRF1, USP48, RPRD2, WDFY3,
CDC20, PDS5B, KIF12, PSMA2, FZR1, KALRN, UBR5, MIDEAS, PSMD9, FOXC2, GEMIN5, MYO1D, CNOT11, C1orf52, HSPB1, MAP3K1, MFHAS1, RBM39, MAP7D1, NSL1, AIFM2, CALD1, MUC5AC, SDHA, MCTP2,
AHSG, H2AC4, MAST4, PITX2, CBFB, INSR, PSME4, ATP5F1C, LOX, LGALS1, PSMB9, PRRC2A, CCM2L, ITGAL, SH3RF1, KIF20A, TNS2, NEK2, TXN, PSMD1, KNL1, PSMA7, TMEM131L, ZFHX3, PPP2R3B,
ZNF541, PSME2, ZBTB40, HADHB, UBE2D1, PRR11, GABRR1, PSMB1, PSMC1, RBFOX2, RPS2, AP4B1, ATM, FRMD6, NDC80, PDLIM4, PSMD8, IL1B, BRWD1, MAP3K5, ZC3H18, CLEC11A, CDK1, HK1, HSD17B4,
SDF4, HOMER1, GSK3B, XYLT1, PSMD7, ZZEF1, ARFGAP1, TNPO1, HOMER3, PSMB7, JUN

Link: http://www.ncbi.nlm.nih.gov/gene/246184
